microRNA set: pathway-restricted SMAD protein phosphorylation (GO:0060389)
Species: Homo sapiens
Database: miEAA, GO Annotations indirect mature

microRNAs (391):
hsa-let-7a-5p, hsa-let-7b-5p, hsa-let-7c-5p, hsa-let-7d-5p, hsa-let-7e-5p, hsa-let-7f-2-3p, hsa-let-7f-5p, hsa-let-7g-5p, hsa-let-7i-5p, hsa-miR-100-5p, hsa-miR-101-3p, hsa-miR-103a-3p, hsa-miR-105-5p, hsa-miR-106a-5p, hsa-miR-106b-3p, hsa-miR-106b-5p, hsa-miR-107, hsa-miR-1185-1-3p, hsa-miR-1185-2-3p, hsa-miR-1200, hsa-miR-1207-3p, hsa-miR-122-5p, hsa-miR-1236-3p, hsa-miR-1238-3p, hsa-miR-1244,
hsa-miR-1253, hsa-miR-1276, hsa-miR-1277-5p, hsa-miR-128-3p, hsa-miR-1283, hsa-miR-1289, hsa-miR-130a-3p, hsa-miR-130b-3p, hsa-miR-130b-5p, hsa-miR-1343-3p, hsa-miR-135b-5p, hsa-miR-136-3p, hsa-miR-137-3p, hsa-miR-140-5p, hsa-miR-141-3p, hsa-miR-142-3p, hsa-miR-142-5p, hsa-miR-144-3p, hsa-miR-145-5p, hsa-miR-146a-5p, hsa-miR-147a, hsa-miR-148a-3p, hsa-miR-148b-3p, hsa-miR-149-5p, hsa-miR-150-5p,
hsa-miR-153-5p, hsa-miR-15a-5p, hsa-miR-15b-5p, hsa-miR-16-5p, hsa-miR-17-5p, hsa-miR-181a-5p, hsa-miR-181c-5p, hsa-miR-1827, hsa-miR-185-5p, hsa-miR-186-3p, hsa-miR-186-5p, hsa-miR-18a-5p, hsa-miR-190a-3p, hsa-miR-1910-3p, hsa-miR-193a-3p, hsa-miR-193b-3p, hsa-miR-195-5p, hsa-miR-196a-5p, hsa-miR-196b-5p, hsa-miR-197-3p, hsa-miR-1972, hsa-miR-199a-5p, hsa-miR-19a-3p, hsa-miR-19b-3p, hsa-miR-200a-3p,
hsa-miR-202-3p, hsa-miR-202-5p, hsa-miR-204-3p, hsa-miR-204-5p, hsa-miR-20a-5p, hsa-miR-20b-5p, hsa-miR-21-5p, hsa-miR-211-5p, hsa-miR-2116-3p, hsa-miR-216a-3p, hsa-miR-216a-5p, hsa-miR-217-5p, hsa-miR-218-5p, hsa-miR-222-3p, hsa-miR-23a-5p, hsa-miR-23b-5p, hsa-miR-24-3p, hsa-miR-25-3p, hsa-miR-2682-5p, hsa-miR-26a-5p, hsa-miR-26b-5p, hsa-miR-27a-3p, hsa-miR-27b-3p, hsa-miR-29b-1-5p, hsa-miR-29b-3p,
hsa-miR-301a-3p, hsa-miR-301b-3p, hsa-miR-302a-3p, hsa-miR-302b-3p, hsa-miR-302c-3p, hsa-miR-302d-3p, hsa-miR-302e, hsa-miR-3065-5p, hsa-miR-3127-3p, hsa-miR-3133, hsa-miR-3135b, hsa-miR-3148, hsa-miR-3153, hsa-miR-3156-5p, hsa-miR-3178, hsa-miR-3180, hsa-miR-3180-3p, hsa-miR-3183, hsa-miR-3196, hsa-miR-3198, hsa-miR-32-5p, hsa-miR-3200-5p, hsa-miR-324-3p, hsa-miR-329-3p, hsa-miR-330-3p,
hsa-miR-335-5p, hsa-miR-337-3p, hsa-miR-338-3p, hsa-miR-33a-3p, hsa-miR-342-5p, hsa-miR-34a-5p, hsa-miR-34b-5p, hsa-miR-34c-5p, hsa-miR-3529-5p, hsa-miR-3609, hsa-miR-3616-5p, hsa-miR-362-3p, hsa-miR-362-5p, hsa-miR-365a-3p, hsa-miR-3661, hsa-miR-3664-3p, hsa-miR-3666, hsa-miR-3671, hsa-miR-3679-3p, hsa-miR-3681-3p, hsa-miR-3685, hsa-miR-369-5p, hsa-miR-3690, hsa-miR-3692-3p, hsa-miR-370-3p,
hsa-miR-372-3p, hsa-miR-373-3p, hsa-miR-374b-3p, hsa-miR-375-3p, hsa-miR-376a-3p, hsa-miR-376c-3p, hsa-miR-377-3p, hsa-miR-378a-3p, hsa-miR-378b, hsa-miR-378c, hsa-miR-378d, hsa-miR-378e, hsa-miR-378f, hsa-miR-378h, hsa-miR-378i, hsa-miR-379-5p, hsa-miR-382-3p, hsa-miR-384, hsa-miR-3924, hsa-miR-3927-3p, hsa-miR-3941, hsa-miR-3973, hsa-miR-3976, hsa-miR-3978, hsa-miR-409-3p,
hsa-miR-422a, hsa-miR-424-5p, hsa-miR-4263, hsa-miR-4279, hsa-miR-4294, hsa-miR-4295, hsa-miR-4309, hsa-miR-4310, hsa-miR-4316, hsa-miR-4324, hsa-miR-4433a-3p, hsa-miR-4436b-5p, hsa-miR-4438, hsa-miR-4442, hsa-miR-4446-5p, hsa-miR-4458, hsa-miR-4463, hsa-miR-4480, hsa-miR-4487, hsa-miR-449a, hsa-miR-449b-5p, hsa-miR-449c-5p, hsa-miR-4500, hsa-miR-4508, hsa-miR-450a-1-3p,
hsa-miR-4524a-5p, hsa-miR-4524b-5p, hsa-miR-454-3p, hsa-miR-4638-3p, hsa-miR-4643, hsa-miR-4646-5p, hsa-miR-4649-3p, hsa-miR-4650-5p, hsa-miR-4651, hsa-miR-466, hsa-miR-4664-5p, hsa-miR-4668-3p, hsa-miR-4668-5p, hsa-miR-4671-3p, hsa-miR-4713-5p, hsa-miR-4722-5p, hsa-miR-4723-3p, hsa-miR-4731-5p, hsa-miR-4732-5p, hsa-miR-4736, hsa-miR-4753-3p, hsa-miR-4768-3p, hsa-miR-4775, hsa-miR-4789-3p, hsa-miR-4795-5p,
hsa-miR-4796-3p, hsa-miR-4799-5p, hsa-miR-486-3p, hsa-miR-488-3p, hsa-miR-490-3p, hsa-miR-495-3p, hsa-miR-497-5p, hsa-miR-499a-3p, hsa-miR-499b-3p, hsa-miR-5009-5p, hsa-miR-500b-5p, hsa-miR-501-5p, hsa-miR-5011-5p, hsa-miR-503-5p, hsa-miR-505-3p, hsa-miR-5088-3p, hsa-miR-5089-5p, hsa-miR-5090, hsa-miR-510-3p, hsa-miR-510-5p, hsa-miR-512-3p, hsa-miR-513a-5p, hsa-miR-515-5p, hsa-miR-5197-3p, hsa-miR-519a-3p,
hsa-miR-519b-3p, hsa-miR-519c-3p, hsa-miR-519d-3p, hsa-miR-519e-5p, hsa-miR-520a-3p, hsa-miR-520b-3p, hsa-miR-520c-3p, hsa-miR-520d-3p, hsa-miR-520e-3p, hsa-miR-520g-3p, hsa-miR-520h, hsa-miR-526b-3p, hsa-miR-532-3p, hsa-miR-541-5p, hsa-miR-544a, hsa-miR-544b, hsa-miR-545-3p, hsa-miR-548ae-3p, hsa-miR-548ah-3p, hsa-miR-548ah-5p, hsa-miR-548aj-3p, hsa-miR-548am-3p, hsa-miR-548aq-3p, hsa-miR-548c-3p, hsa-miR-548e-5p,
hsa-miR-548j-3p, hsa-miR-548u, hsa-miR-548x-3p, hsa-miR-551b-5p, hsa-miR-5571-3p, hsa-miR-5584-5p, hsa-miR-5589-5p, hsa-miR-5590-3p, hsa-miR-5688, hsa-miR-570-3p, hsa-miR-573, hsa-miR-574-3p, hsa-miR-574-5p, hsa-miR-576-5p, hsa-miR-582-5p, hsa-miR-587, hsa-miR-589-3p, hsa-miR-590-5p, hsa-miR-595, hsa-miR-603, hsa-miR-606, hsa-miR-607, hsa-miR-6078, hsa-miR-608, hsa-miR-6080,
hsa-miR-610, hsa-miR-619-3p, hsa-miR-619-5p, hsa-miR-627-5p, hsa-miR-630, hsa-miR-631, hsa-miR-633, hsa-miR-644a, hsa-miR-646, hsa-miR-6506-5p, hsa-miR-6509-3p, hsa-miR-6511a-5p, hsa-miR-6515-3p, hsa-miR-655-3p, hsa-miR-663a, hsa-miR-663b, hsa-miR-670-3p, hsa-miR-6715a-3p, hsa-miR-6721-5p, hsa-miR-6727-5p, hsa-miR-6733-5p, hsa-miR-6735-3p, hsa-miR-6737-5p, hsa-miR-6739-5p, hsa-miR-6742-3p,
hsa-miR-6747-5p, hsa-miR-6749-3p, hsa-miR-675-5p, hsa-miR-6756-3p, hsa-miR-6756-5p, hsa-miR-6758-3p, hsa-miR-6758-5p, hsa-miR-6766-5p, hsa-miR-6769b-3p, hsa-miR-6770-5p, hsa-miR-6775-5p, hsa-miR-6777-3p, hsa-miR-6780a-3p, hsa-miR-6783-3p, hsa-miR-6795-3p, hsa-miR-6806-5p, hsa-miR-6808-5p, hsa-miR-6812-5p, hsa-miR-6814-5p, hsa-miR-6816-5p, hsa-miR-6817-3p, hsa-miR-6818-5p, hsa-miR-6819-5p, hsa-miR-6826-3p, hsa-miR-6831-5p,
hsa-miR-6832-3p, hsa-miR-6832-5p, hsa-miR-6838-5p, hsa-miR-6845-3p, hsa-miR-6852-5p, hsa-miR-6856-5p, hsa-miR-6867-5p, hsa-miR-6873-3p, hsa-miR-6881-3p, hsa-miR-6887-3p, hsa-miR-6888-3p, hsa-miR-6893-5p, hsa-miR-7108-5p, hsa-miR-7110-3p, hsa-miR-7111-3p, hsa-miR-7151-3p, hsa-miR-7155-5p, hsa-miR-7157-5p, hsa-miR-7159-5p, hsa-miR-7161-5p, hsa-miR-7162-3p, hsa-miR-744-5p, hsa-miR-766-5p, hsa-miR-7849-3p, hsa-miR-7853-5p,
hsa-miR-7975, hsa-miR-7977, hsa-miR-8058, hsa-miR-8063, hsa-miR-8083, hsa-miR-8485, hsa-miR-9-5p, hsa-miR-924, hsa-miR-92a-3p, hsa-miR-92b-3p, hsa-miR-93-5p, hsa-miR-939-3p, hsa-miR-940, hsa-miR-95-5p, hsa-miR-96-3p, hsa-miR-98-5p
